# TG(22:2(13Z,16Z)/16:0/22:4(7Z,10Z,13Z,16Z))

Organism: Homo sapiens
Source: Harmonizome dataset HMDB Metabolites of Enzymes
Set type: metabolite
Association: protein-metabolite associations by manual literature curation
Measurement: association by literature curation

Genes (34):
- APOA1 (apolipoprotein A1)
- APOA4 (apolipoprotein A4)
- APOA5 (apolipoprotein A5)
- APOB (apolipoprotein B)
- APOC3 (apolipoprotein C3)
- APOE (apolipoprotein E)
- CD36 (CD36 molecule (CD36 blood group))
- CEL (carboxyl ester lipase)
- CES1 (carboxylesterase 1)
- CETP (cholesteryl ester transfer protein)
- CPT1A (carnitine palmitoyltransferase 1A)
- CPT1B (carnitine palmitoyltransferase 1B)
- CPT2 (carnitine palmitoyltransferase 2)
- DGAT1 (diacylglycerol O-acyltransferase 1)
- DGAT2 (diacylglycerol O-acyltransferase 2)
- LIPA (lipase A, lysosomal acid type)
- LIPC (lipase C, hepatic type)
- LIPE (lipase E, hormone sensitive type)
- LIPF (lipase F, gastric type)
- LIPG (lipase G, endothelial type)
- LPL (lipoprotein lipase)
- MGLL (monoglyceride lipase)
- MOGAT1 (monoacylglycerol O-acyltransferase 1)
- MOGAT2 (monoacylglycerol O-acyltransferase 2)
- MOGAT3 (monoacylglycerol O-acyltransferase 3)
- MTTP (microsomal triglyceride transfer protein)
- P4HB (prolyl 4-hydroxylase subunit beta)
- PLB1 (phospholipase B1)
- PNLIP (pancreatic lipase)
- PNLIPRP1 (pancreatic lipase related protein 1)
- PNLIPRP2 (pancreatic lipase related protein 2 (gene/pseudogene))
- PNPLA3 (patatin like domain 3, 1-acylglycerol-3-phosphate O-acyltransferase)
- PNPLA4 (patatin like domain 4, phospholipase and triacylglycerol lipase)
- SLC27A1 (solute carrier family 27 member 1)

Link: http://www.hmdb.ca/metabolites/HMDB54362
